metal resistance: increased (nickel dichloride)
Saccharomyces cerevisiae S288C, Saccharomyces Genome Database phenotype annotations

Parent terms: is a metal resistance: increased

Genes whose perturbation gives this phenotype (1):
- VMA16 (H(+)-transporting V0 sector ATPase subunit c''): null, classical genetics PMID:32291875
